Organism: Homo sapiens
Source: DisGeNET, all sources
Class: Disease or Syndrome

Score 0.3 or more (29):
WT1, MYCN, TP53, BRCA2, COL6A3, CTNNB1, GPC4, GPC3, IGF2, MAX, MAP3K4, MLLT1, NONO, REST, SIX1, VHL, ARID1A, TRIP13, SIX2, GLIPR1, DICER1, DROSHA, DGCR8, BCOR, XPO5,
BCORL1, AMER1, ASXL1, H19

Score below 0.1, mostly text-mined (2):
BUB1B, CAT

Disease: Bilateral Wilms Tumor
UMLS: C2930471
